Transcription factor: VDR (vitamin D receptor)
Species: Homo sapiens
Database: ChEA3 tissue library, urinary
Content: genes co-expressed with the factor in samples of this tissue

Co-expressed genes (300):
ASS1, MSRA, ACAA1, CHDH, ALDOB, ALDH8A1, SLC13A3, LDHD, HPD, DDC, PLG, ALAD, SLC22A8, GPD1, GATM, SLC25A42, SLC7A9, TINAG, SLC6A19, PC, SLC7A7, PAH, SLC23A1, ALDH6A1, XPNPEP2,
TMEM174, SLC22A6, PEPD, PCK1, DPEP1, FUT6, FBP1, FAM151A, PKLR, AGMAT, TKFC, DMGDH, SLC22A11, CRYL1, PCK2, OGDH, CES2, KHK, SLC36A2, ACY1, SHMT1, KCNK5, SLC39A5, MIOX, SUSD2,
TRPV4, AZGP1, UPB1, ECHDC3, DAO, ACSF2, BHMT2, HNF4A, OGDHL, TTC38, RBP5, PBLD, SLC34A1, ABAT, DIO1, PIPOX, ALDH4A1, ACO2, HAO2, ENPP6, CLTRN, GLYAT, AGXT2, BBOX1, AQP1,
ABCC6, SARDH, PRODH2, SLC6A13, KL, SLC22A7, ACOX2, SLC13A2, GGACT, G6PC1, SLC7A8, GJB1, CLYBL, SUSD3, ACMSD, ACSM2B, SLC5A12, SLC16A9, NAT8, RAB11FIP5, PHYH, GSTA2, GLYATL1, DPYS, CRYM,
ESRRA, SLC34A3, NHERF4, ACADS, SLC5A10, SLC22A12, SLC43A2, PDZK1IP1, HYAL1, SLC1A1, BHMT, CYP4F2, ACAT1, SLC17A1, RAB11FIP3, QDPR, AUH, DHRS4, CAT, EPHX2, FOLR1, HNF1A, GALM, ALDH1L1, ESPN,
HAAO, TMEM150A, AOC1, PDK2, CDHR5, ACY3, AKR7A3, APOM, ASPDH, HECW1, HOGA1, HDHD3, SLC10A2, MGAM, TMEM86A, GSTA1, IYD, USH1C, SLC47A1, SUGCT, AC009014.3, RENBP, PTH1R, CTXN3, EHHADH,
GBA3, RNF212B, RGN, USP2, NOX4, TMEM176A, SCRN2, ECHS1, GRHPR, GGT6, ANPEP, GHDC, HPN, SLC12A3, CMBL, ACSM2A, APOE, MOCS1, AOX1, BKGD, CISH, FCAMR, MAOB, TST, ASB13,
SLC67A1, TPRG1L, CYP4A11, SLC28A1, PROC, CYB5A, FMO1, SLC47A2, AMN, AZGP1P1, HGD, NAPSA, TSPAN33, TLN2, TCN2, RIDA, ACBD4, FN3K, CXCL14, SERPINF2, CBX7, HADH, ACADSB, SORD, MLXIPL,
FOLH1B, CDHR2, ABHD6, SUCLG2, RTKN, ACP5, SMPD1, FAAH, CLDN2, SLC22A13, SERPINA5, ACE2, SLC2A9, SLC23A3, ACOT4, MRO, ASB15, C1orf115, SMIM24, AKR1A1, GPAT3, DDO, PROZ, ADM2, SLC13A1,
KCNH6, IMPA2, SLC22A2, ADI1, SUCLG1, SLC5A2, ADH6, CGNL1, ETNK2, NAGLU, PCCA, FAHD1, SLC5A11, TOM1, RNF152, AQP7, SLC30A2, MYOM3, FABP1, TREH, ENTPD5, RETSAT, HSD17B14, HSD17B8, ANGPTL3,
KCNAB2, SLC3A1, DOCK8-AS1, ASB9, TMEM120A, NHERF1, WDR72, UBTFL10, CUBN, MACROD1, GPX3, ERICH4, TMT1A, NPR3, CYP27A1, HDAC11, MSRB1, ALPL, C11orf52, LHPP, TOLLIP, TBC1D13, KIAA1191, GLTPD2, ENPP7,
TMEM82, A1CF, EMX1, NPL, GLRX, RAB17, COLEC11, PRAP1, CTSB, RAMP3, TSPAN1, CD8B2, CRAT, ALDH3A2, GLYCTK, TMEM106A, DCAF11, TMIGD1, ROGDI, ABHD14B, PGPEP1, SLC16A12, HMGCL, GLUD1, LAMTOR5
